L-leucine catabolic process
Aspergillus nidulans FGSC A4, Gene Ontology annotations

The chemical reactions and pathways resulting in the breakdown of L-leucine.

Identifier: GO:0006552
Synonyms: L-leucine breakdown; L-leucine catabolism; L-leucine degradation
Parent terms: is a L-leucine metabolic process; is a branched-chain amino acid catabolic process; is a proteinogenic amino acid catabolic process
Aspect: biological process
Evidence codes: IBA biological aspect of ancestor; IEA electronic annotation; IMP mutant phenotype

Genes annotated directly (5):
- ANIA_04687 (protein mccB): involved in, IBA; IEA | acts upstream of or within, IMP PMID:14612443
- ANIA_04690 (3-methylcrotonyl-CoA carboxylase subunit mccA): acts upstream of or within, IMP PMID:14612443
- ANIA_05273 (protein hlyA): involved in, IBA | acts upstream of or within, IMP PMID:15181004
- ANIA_07632 (bifunctional alcohol dehydrogenase/S-(hydroxymethyl)glutathione dehydrogenase): involved in, IEA
- ANIA_10665 (acyl-CoA carboxylase subunit beta): involved in, IEA

Genes annotated directly: involved in, IBA (4):
- ANIA_10797 (hydroxymethylglutaryl-CoA lyase)
- ANIA_09131 (hydroxymethylglutaryl-CoA lyase)
- ANIA_03239 (thermophilic desulfurizing enzyme family protein)
- ANIA_04688 (protein ivdA)
